Gene set: PMC6126690-oncotarget-09-32448-s003.docx-0-GLYR1 GLYR1
Species: Homo sapiens
Database: Enrichr library Rummagene transcription factors
Study: PMC6126690
Set type: gene sets mined from supplementary tables of open-access papers
Resource: https://rummagene.com/

Genes (12):
GORASP2 GMPPA GOLGB1 IRF2BP2 HMGB3 KDM3A HYOU1 LRRC47 KIAA1217 LRCH4 HSPA5 HSPA9
